Relations of Homo sapiens HS3ST2 in curated interaction databases, through Pathway Commons

HS3ST2 interacts with ATL3 (IntAct/BioGRID) [PMID 28514442, 33961781]; CCL3 (BioGRID) [PMID 33961781]; GINM1 (IntAct/BioGRID) [PMID 28514442, 33961781]; HS3ST4 (BioGRID) [PMID 33961781]; HS3ST6 (BioGRID) [PMID 33961781]; HSPA5 (IntAct/BioGRID) [PMID 28514442]; MANEAL (IntAct/BioGRID) [PMID 28514442, 33961781]; MAX (BIND) [PMID 12808131]; MYC (BIND) [PMID 12808131]; NRM (IntAct/BioGRID) [PMID 28514442]; PIGA (IntAct/BioGRID) [PMID 28514442, 33961781]; PIPSL (BioGRID) [PMID 33961781]; SCARA5 (IntAct/BioGRID) [PMID 28514442, 33961781]; SELENON (BioGRID) [PMID 33961781]; TMEM132A (IntAct/BioGRID) [PMID 28514442]; TMEM214 (IntAct/BioGRID) [PMID 28514442, 33961781]; TUBB3 (IntAct/BioGRID) [PMID 28514442]; UBR2 (IntAct/BioGRID) [PMID 28514442, 33961781].